Organism: Homo sapiens
Source: CellMarker 2.0
Tissue: Septum transversum
Condition: normal

Marker genes (5):
- FOXF1 (forkhead box F1): experiment (PMID 34861166)
- HLX (H2.0 like homeobox): experiment (PMID 34861166)
- LHX2 (LIM homeobox 2): experiment (PMID 34861166)
- PDGFRA (platelet derived growth factor receptor alpha): experiment (PMID 34861166)
- PDGFRB (platelet derived growth factor receptor beta): experiment (PMID 34861166)

Cell type: Septum transversum mesenchyme cell, Septum transversum
Papers: Development of human iPSC-derived quiescent hepatic stellate cell-like cells for drug discovery and in vitro disease modeling. Stem cell reports 2021 (PMID 34861166)
